Streptomyces arenae: curated Gene Ontology annotations
Source: UniProt-GOA
Evidence codes: IDA direct assay; ISS sequence or structural similarity

pentalenolactone biosynthetic process (biological process, GO:1901780)
- pntE (Pentalenolactone D synthase): involved in, IDA PMID:21250661
- pntD (Pentalenolactone F synthase): involved in, IDA PMID:21250661
- pntM (Pentalenolactone synthase): involved in, IDA PMID:21284395

FAD binding (molecular function, GO:0071949)
- pntE: enables, IDA PMID:21250661

NAD binding (molecular function, GO:0051287)
- gap2 (Glyceraldehyde-3-phosphate dehydrogenase 2): enables, ISS
- gap1 (Glyceraldehyde-3-phosphate dehydrogenase 1): enables, ISS

glyceraldehyde-3-phosphate dehydrogenase (NAD+) (phosphorylating) activity (molecular function, GO:0004365)
- gap2: enables, IDA PMID:6822480
- gap1: enables, IDA PMID:6822480

heme binding (molecular function, GO:0020037)
- pntM: enables, IDA PMID:21284395

iron ion binding (molecular function, GO:0005506)
- pntM: enables, IDA PMID:21284395

oxidoreductase activity, acting on paired donors, with incorporation or reduction of molecular oxygen, NAD(P)H as one donor, and incorporation of one atom of oxygen (molecular function, GO:0016709)
- pntE: enables, IDA PMID:21250661

oxidoreductase activity, acting on the CH-CH group of donors, iron-sulfur protein as acceptor (molecular function, GO:0016636)
- pntM: enables, IDA PMID:21284395
